Organism: Candida parapsilosis CDC317
Source: Gene Ontology annotations
Aspect: biological process
Evidence codes: IEA electronic annotation

Genes annotated directly: acts upstream of or within, IEA (5):
CPAR2_808970, CPAR2_105400, CPAR2_102700, CPAR2_403840, CPAR2_303950

Further genes annotated to more specific terms (2):
- CPAR2_407590 (uncharacterized protein)
- CPAR2_100890 (uncharacterized protein)

GO term: phospholipid transport
The directed movement of phospholipids into, out of or within a cell, or between cells, by means of some agent such as a transporter or pore. Phospholipids are any lipids containing phosphoric acid as a mono- or diester.
Identifier: GO:0015914
Parent terms: is a lipid transport; is a organophosphate ester transport
Child terms with annotated genes: phospholipid translocation (1); intermembrane phospholipid transfer (1)
